Organism: Homo sapiens
Source: Probes & Drugs

Targets (12):
- DNAB: biochemical pActivity 4.09
- FBXO3 (F-box protein 3): biochemical pActivity 4.8
- FFP: biochemical pActivity 4.05
- L3MBTL1 (L3MBTL histone methyl-lysine binding protein 1): biochemical pActivity 5.5
- MAPT (microtubule associated protein tau): biochemical pActivity 4.75
- MDM2 (MDM2 proto-oncogene): biochemical pActivity 6.11
- NPSR1 (neuropeptide S receptor 1): biochemical pActivity 5.5
- POLB (DNA polymerase beta): biochemical pActivity 5.4
- RAD51 (RAD51 recombinase): biochemical pActivity 5.25
- RECQL (RecQ like helicase): biochemical pActivity 5.0
- TDP1 (tyrosyl-DNA phosphodiesterase 1): biochemical pActivity 5.0
- TGR: biochemical pActivity 6.2

Compound: CP26
